microRNA set: Sppl3
Species: Mus musculus
Database: miEAA, NPInter mature

microRNAs (11):
mmu-miR-369-3p mmu-miR-743b-3p mmu-miR-669f-3p mmu-miR-540-3p mmu-miR-568 mmu-miR-200b-3p mmu-miR-374b-3p mmu-miR-335-3p mmu-miR-713 mmu-miR-743a-3p mmu-miR-429-3p
